# colonic adenocarcinoma cell

Organism: Mus musculus
Source: TISSUES (Jensen lab), knowledge channel; confidence from 1 to 5
Aspect: BrendaTissueOBO

A cell of an adenocarcinoma of the colon is a malignant neoplastic epithelial lesion, arising from the colonic mucosa.

Genes annotated directly (3):
- Galnt2 (polypeptide N-acetylgalactosaminyltransferase 2): confidence 4, UniProtKB-RC
- Galnt7 (polypeptide N-acetylgalactosaminyltransferase 7): confidence 4, UniProtKB-RC
- Gm20388: confidence 4, UniProtKB-RC

Identifier: BTO:0000032
Parent terms: is a colorectal adenocarcinoma cell; is a colonic cancer cell
